Organism: Saccharomyces cerevisiae
Source: YeastEnrichr library GO Biological Process 2018
Set type: genes annotated to a Gene Ontology biological process

Genes (22):
- PRS3 (ribose phosphate diphosphokinase subunit PRS3)
- ADE17 (bifunctional phosphoribosylaminoimidazolecarboxamide formyltransferase/IMP cyclohydrolase ADE17)
- URA10 (orotate phosphoribosyltransferase URA10)
- APA1 (bifunctional AP-4-A phosphorylase/ADP sulfurylase)
- ADE16 (bifunctional phosphoribosylaminoimidazolecarboxamide formyltransferase/IMP cyclohydrolase ADE16)
- ADE1 (phosphoribosylaminoimidazolesuccinocarboxamide synthase)
- ADE13 (adenylosuccinase ADE13)
- PRS4 (ribose phosphate diphosphokinase subunit PRS4)
- PRS5 (ribose phosphate diphosphokinase subunit PRS5)
- ADE6 (phosphoribosylformylglycinamidine synthase)
- RNR1 (ribonucleotide-diphosphate reductase subunit RNR1)
- PRS2 (ribose phosphate diphosphokinase subunit PRS2)
- RNR3 (ribonucleotide-diphosphate reductase subunit RNR3)
- PRS1 (ribose phosphate diphosphokinase subunit PRS1)
- RNR2 (ribonucleotide-diphosphate reductase subunit RNR2)
- ADE5
- ADE8 (phosphoribosylglycinamide formyltransferase)
- URA5 (orotate phosphoribosyltransferase URA5)
- ADE2 (phosphoribosylaminoimidazole carboxylase ADE2)
- RNR4 (ribonucleotide-diphosphate reductase subunit RNR4)
- URA4 (dihydroorotase)
- ADE12 (adenylosuccinate synthase)

Gene set: nucleotide biosynthetic process (GO:0009165)
